Transcription factor: HB33 (AT1G75240)
Species: Arabidopsis thaliana
Database: AGRIS AtRegNet

Confirmed direct targets, PMID 25533953 (2):
AT5G60720, IRX9
